Organism: Mus musculus
Source: miEAA, miRWalk GO mature

microRNAs (1):
mmu-miR-503-5p

microRNA set: GO0071392 cellular response to estradiol stimulus
